Disease: selective IgG deficiency disease
Species: Rattus norvegicus
Database: Alliance of Genome Resources disease annotations
Description: A dysgammaglobulinemia that is characterized by isolated deficiency of an IgG subclass, normal total IgG levels, and subsequent increased susceptibility to recurrent infections, atopic disease, and autoimmune conditions.
Identifier: DOID:14176
Synonyms: IgG Deficiencies; IgG Deficiency; immunoglobin G subclass deficiency; selective deficiency of IgG; selective IgG Immunodeficiency; selective immunoglobulin G deficiency
Parent terms: is a dysgammaglobulinemia
Evidence codes: IEA electronic annotation

Associated genes (1):
- Ifng (interferon gamma): marker via orthology, IEA based on IFNG (Hsa)
